Set: SYSTOLIC BP AND DIASTOLIC BP (BIVARIATE ANALYSIS)
Species: Homo sapiens
Database: Enrichr library GWAS Catalog 2025
Set type: genes mapped to variants associated with a trait
Resource: https://www.ebi.ac.uk/gwas

Genes (12):
RBFOX1, SPINK1, GABRB2, TMEM196, GNGT2, ESM1, ANK2, TENM4, NSMAF, PTEN, TRAPPC9, SYT4
